Phenotype: increased polyadenylated 25S rRNA level
Species: Schizosaccharomyces pombe
Database: PomBase single-locus phenotype annotations
Description: A cell phenotype observed in the vegetative growth phase of the life cycle in which the amount of mature, polyadenylated 25S rRNA measured in a cell is higher than normal.
Identifier: FYPO:0004678
Synonyms: increased mature polyadenylated 25S rRNA transcript level; increased polyadenylated 25S rRNA level during vegetative growth; increased polyadenylated 25S rRNA transcript level
Parent terms: is a increased polyadenylated rRNA level

Genes whose perturbation gives this phenotype (1):
- dis3 (3'-5' exoribonuclease subunit Dis3): dis3-54 (amino_acid_mutation, Not assayed or wild type, gel electrophoresis) PMID:16478992
